Organism: Homo sapiens
Source: Probes & Drugs

Targets (8):
- FBXO3 (F-box protein 3): biochemical pActivity 6.45
- HTT (huntingtin): biochemical pActivity 6.0
- KMT2A (lysine methyltransferase 2A): biochemical pActivity 4.5
- MEN1 (menin 1): biochemical pActivity 4.5
- NPC1 (NPC intracellular cholesterol transporter 1): biochemical pActivity 5.8
- RAB9A (RAB9A, member RAS oncogene family): biochemical pActivity 5.8
- RORC (RAR related orphan receptor C): biochemical pActivity 6.05
- SMN1 (survival of motor neuron 1, telomeric): biochemical pActivity 5.85

Compound: PD230963
